GO term: adaptive immune response
Species: Canis lupus familiaris
Database: Gene Ontology annotations
Description: An immune response mediated by cells expressing specific receptors for antigens produced through a somatic diversification process, and allowing for an enhanced secondary response to subsequent exposures to the same antigen (immunological memory).
Identifier: GO:0002250
Synonyms: acquired immune response; immune memory response
Parent terms: is a immune response
Child terms with annotated genes: adaptive immune response based on somatic recombination of immune receptors built from immunoglobulin superfamily domains (105); adaptive immune memory response (2); primary adaptive immune response (1)
Aspect: biological process
Evidence codes: IBA biological aspect of ancestor; IEA electronic annotation

Genes annotated directly: involved in, IBA (23):
A0A8I3PLY5 LOC100683045 A0A8I3S6H2 O97945 IFNA5 A0A8I3MKK6 A0A8I3PGV7 P81255 TEC TRAV40 LOC119876809 A0A8I3PU30 LOC611406 A0A8I3MKN6 LOC100686162 LOC100683567 BTK A0A8I3PCJ6 IL18R1 A0A8I3PHJ0 A0A8I3PIH8 ITK SYK

Genes annotated directly: involved in, IEA (9):
CD7 CTSS CX3CR1 GPR183 JCHAIN NFKBIZ RIPK2 SH2D1A TNFRSF11A

Genes annotated directly: involved in, IBA; IEA (7):
A0A8I3RXZ7 BCL10 CTSH IFNG RAG1 TNFRSF21 TXK

Further genes annotated to more specific terms (103):
A0A8I3NRC4, A0A8I3NWR3, A0A8I3P0H3, A0A8I3P2M2, A0A8I3P2N6, A0A8I3P2V1, A0A8I3P3T7, A0A8I3P4X4, A0A8I3P4Y5, A0A8I3P501, A0A8I3P6V2, A0A8I3P8U3, A0A8I3P941, A0A8I3PD67, A0A8I3PDU9, A0A8I3PJN5, A0A8I3PL11, A0A8I3PQA6, A0A8I3PRE1, A0A8I3PT15, A0A8I3PTN6, A0A8I3PUA5, A0A8I3PUN5, A0A8I3PUP2, A0A8I3PUS1,
A0A8I3PV91, A0A8I3PVB5, A0A8I3PVC4, A0A8I3PVG3, A0A8I3PWK4, A0A8I3PXN9, A0A8I3PXQ9, A0A8I3PYF1, A0A8I3Q4C9, A0A8I3Q5E2, A0A8I3QCV8, A0A8I3QD99, A0A8I3QE86, A0A8I3QF04, A0A8I3S0G9, A0A8I3S0K3, A0A8I3S1U9, A0A8I3S6H5, A0A8I3S934, A0A8I3S9C3, A0A8I3SAS3, A0A8I3SAS7, AIRE, BACH2, BATF,
C1QA, C1QB, C1QC, C1S, CARD9, CD19, CD27, CD40LG, CD70, CD8A, CSF2RB, ENTPD7, EXOSC6, FCER1A, FCER1G, FCER2, FCGR1A, FCGR2B, FCRLB, HMGB1, IGHM, IL2RB, IL6, IL9R, JAG1,
LOC100855476, LOC102156626, LOC478984, LOC490269, LY9, MSH2, MTOR, MYO1G, NOTCH1, P01784, P01785, P01874, PHB1, PRF1, SANBR, SEMA4A, SNAP23, STAT3, STAT4, STX11, STXBP2, TBX21, TGFB1, TMEM98, TRAF3IP2,
ZBTB46, ZP2, ZP3
